double outlet right ventricle
Homo sapiens, Rat Genome Database disease ontology annotations

Incomplete transposition of the great vessels in which both the AORTA and the PULMONARY ARTERY arise from the RIGHT VENTRICLE. The only outlet of the LEFT VENTRICLE is a large ventricular septal defect (VENTRICULAR SEPTAL DEFECTS or VSD). The various subtypes are classified by the location of the septal defect, such as subaortic, subpulmonary, or noncommitted.

Identifier: DOID:6406
Synonyms: dextrotransposition of aorta; Double Outlet Right Ventricle, Noncommitted VSD; Double Outlet Right Ventricle, Subaortic VSD; Double Outlet Right Ventricle, Subpulmonary VSD; double outlet right ventricle with subpulmonary ventricular septal defect; Taussig Bing Anomaly
Parent terms: is a dextro-looped transposition of the great arteries; is a ventricular septal defect
Child terms with annotated genes: Conotruncal Cardiac Defects (10)
Evidence codes: EXP inferred from experiment; IAGP association of genotype and phenotype; ISO sequence orthology; ISS sequence or structural similarity

Genes annotated directly (19):
- CFC1 (cryptic, EGF-CFC family member 1): EXP from CTD PMID:11799476
- CFC1B (cryptic, EGF-CFC family member 1B): ISS from MouseDO
- CHD7 (chromodomain helicase DNA binding protein 7): IAGP from ClinVar; IAGP from ClinVar PMID:16155193; IAGP from ClinVar PMID:16763960
- DLL4 (delta like canonical Notch ligand 4): susceptibility, ISO PMID:34859965
- DNAAF1 (dynein axonemal assembly factor 1): IAGP from ClinVar PMID:16199547
- DNAAF11 (dynein axonemal assembly factor 11): IAGP from ClinVar PMID:20301301
- ECE1 (endothelin converting enzyme 1): ISS from MouseDO
- GDF1 (growth differentiation factor 1): EXP from CTD PMID:17924340
- GRIA4 (glutamate ionotropic receptor AMPA type subunit 4): IAGP from ClinVar PMID:25741868
- ISL1 (ISL LIM homeobox 1): IAGP PMID:31484864
- KMO (kynurenine 3-monooxygenase): IAGP from ClinVar PMID:25741868
- MYCN (MYCN proto-oncogene, bHLH transcription factor): IAGP from ClinVar PMID:25741868
- PIGN (phosphatidylinositol glycan anchor biosynthesis class N): IAGP from ClinVar PMID:25741868
- PKD1L1 (polycystin 1 like 1, transient receptor potential channel interacting): IAGP from ClinVar PMID:25741868
- SCN2A (sodium voltage-gated channel alpha subunit 2): IAGP from ClinVar PMID:25741868
- SETD5 (SET domain containing 5): ISO PMID:34050709
- SMAD2 (SMAD family member 2): IAGP from ClinVar PMID:25741868
- YES1 (YES proto-oncogene 1, Src family tyrosine kinase): EXP from CTD PMID:24478334
- ZFPM2 (zinc finger protein, FOG family member 2): IAGP from ClinVar PMID:25741868

Genes annotated directly: IAGP from ClinVar (4):
- CFAP46 (cilia and flagella associated protein 46)
- DNAH6 (dynein axonemal heavy chain 6)
- CELSR1 (cadherin EGF LAG seven-pass G-type receptor 1)
- HECW2 (HECT, C2 and WW domain containing E3 ubiquitin protein ligase 2)

Further genes annotated to more specific terms (10):
- ADD1 (adducin 1)
- FOXH1 (forkhead box H1)
- GATA4 (GATA binding protein 4)
- GATA6 (GATA binding protein 6)
- NKX2-5 (NK2 homeobox 5)
- NKX2-6 (NK2 homeobox 6)
- SUPT16H (SPT16 homolog, facilitates chromatin remodeling subunit)
- TBL1XR1 (TBL1X/Y related 1)
- TBX1 (T-box transcription factor 1)
- TBX2 (T-box transcription factor 2)
